# OSC20

Organism: Homo sapiens
Source: Enrichr library Tissue Protein Expression from ProteomicsDB
Set type: proteins with high abundance in a cell line or tissue by mass spectrometry
Resource: https://www.proteomicsdb.org/

Genes (301):
ABCG5, ABHD16B, ACSL3, ADAMTS8, ADGRE5, ADRM1, AGPAT3, AIG1, AKIP1, ALDH16A1, AMPD1, ANKRD20A4P, ARMH3, ARMS2, ATXN10, BABAM2, BAZ1A, BHLHE23, BMPR2, BRAT1, BRD3, BSX, BTBD8, BTG2, BZW2,
C1orf56, C1QTNF12, CAPN14, CAST, CCDC122, CCDC22, CCNQ, CCT6A, CDCA8, CDS2, CEP164, CEP70, CHCHD2, CHCHD6, CIBAR2, CIP2A, CLTA, CLTB, CNGA1, CNNM1, COMMD10, COMT, CRTAP, CSTL1, CTSB,
CYP27B1, DAOA, DAZAP2, DBP, DCD, DCSTAMP, DLAT, DLC1, DNAAF5, DNAH5, DNAJB3P, DPP3, DPY19L1, DSE, DYM, DYNC2H1, EBP, EIF2AK1, EIF2B4, EIF3E, EIF5B, EPHA7, EPPK1, ETV7, EXOC3,
EXOC6, FADS1, FAM107A, FAM168B, FAM182A, FAM186A, FBXL16, FBXL18, FGFR2, FTHL17, FYN, GAN, GATA5, GJB5, GLG1, GOLT1A, GPRC6A, GRIK4, HHEX, HIPK3, HLA-A, HLA-B, HMMR, HMX2, HOXC12,
HSFX1, IFIT5, IGFBP3, IGHV4OR15-8, IKBKE, IKZF5, IL17A, INCENP, INS, INTS7, IRX6, ISG15, ITGB1, KCMF1, KCNG1, KCNG4, KCNN2, KCNN4, KDM4E, KIF5B, KITLG, KLHL20, KLRC3, KPNA2, KRT13,
KRT15, KRT26, KRT7, KRT80, KRT84, KRTAP19-5, LAG3, LCE3D, LEMD2, LINC00310, LINC00482, LINC01546, LINC02875, LRRC24, LRRC38, LRRC59, LSS, MAB21L3, MACO1, MAGEB10, MAP3K11, MAP4K2, MAP4K3, MAPKAP1, MATN1,
MEIS3P2, MFRP, MIB2, MMD2, MRPL27, MTHFD1L, MX1, MX2, MYB, MYBBP1A, NAA60, NCLN, NDUFA5, NDUFB1, NDUFB7, NDUFS1, NECAB2, NEMP1, NHLRC1, NIN, NPBWR2, NPPB, NR1I3, NTN3, NXPH4,
OAS2, OPN3, OR2B2, OR2S2, OR52R1, OR56A1, OR6J1, OR7D4, OSBPL8, P3H4, PAQR7, PATJ, PAX6, PCDHGA3, PCDHGA7, PFAS, PGAP2, PGM2L1, PIGW, PIK3CD-AS1, PILRB, PITX1, PKD1L2, PKN3, PKP2,
PLSCR1, PLSCR2, PML, PNPLA8, POLRMT, POU3F2, PPP1R27, PRKCQ, PTAR1, PTCHD1, RAB17, RGL2, RIMS3, RNF103, RNF223, RPAP1, RPS6KA3, RRP12, SACK1D, SAMHD1, SCD, SCD5, SCN1B, SCN2B, SEC61B,
SEMA4F, SFXN1, SGPL1, SHLD2, SHPRH, SIGLEC8, SIK3, SLC15A4, SLC1A3, SLC22A1, SLC25A41, SLC34A3, SLC35A2, SLC35C1, SLC5A1, SLC6A17, SLCO2A1, SLFN5, SLK, SNX14, SOST, SPG7, SPINT1, SPIRE2, SPNS3,
SRP68, SRPRB, SSX2, STAT1, STAT2, SUN2, SYCE1L, TAL1, TAP1, TCTN1, TEC, TELO2, TGFBI, TGFBR2, TGM2, TLCD4, TMBIM6, TMEM154, TMEM161A, TMEM200B, TMEM214, TMEM41A, TMPRSS9, TNFRSF25, TOR4A,
TRAF7, TRBC1, TRGV3, TRIM25, TRPC7, TSPO, TTC27, TTN, UBAP2L, UBASH3A, UBE2L6, UGT2B11, VAV2, VMP1, WLS, ZBTB25, ZFP1, ZNF20, ZNF248, ZNF404, ZNF543, ZNF568, ZNF76, ZNF765, ZNF879,
ZW10
